SCAPER
Homo sapiens, Enrichr library Enrichr Submissions TF-Gene Coocurrence

Set type: genes that most often occur with a transcription factor in gene lists submitted by users
Resource: http://amp.pharm.mssm.edu/Enrichr

Genes (299):
SERPINB8, PNISR, KDM4C, KALRN, PLEKHA5, MRTFA, CHEK2, RIN2, ITPR1, IGF1R, BAZ2B, ATP8A1, VPS13A, PRNP, ALCAM, EEA1, PDLIM5, MYO5A, ITM2C, PTPRK, SNX29, USP34, AGAP1, TCF12, DDR2,
GOLGA4, MGA, NRP1, NAV3, REV3L, NFIA, FGD4, CTDSP2, TANC2, TIAM1, PDE4D, LIFR, NIPBL, OXR1, RABGAP1L, SBF2, LRBA, NF1, PTK2, KMT2E, LPP, PIK3R1, PITRM1, ARID4B, BIRC6,
SMARCA2, RB1CC1, AKAP13, SENP7, TTC3, AURKB, RSF1, ANKRD12, TRIO, CREBRF, FGFR1, HOOK2, MYO9A, ABCA1, PCDHB16, NFIB, CAMK2D, FAM13A, GPI, POLR1G, FRY, ADD3, HOOK1, FRMD4A, FRYL,
FYN, KTN1, TGFBR3, UTRN, HHAT, DMXL2, DOCK9, APC, ASAP1, SORBS2, CPEB4, DST, DAAM1, RIF1, FUT8, ZNF148, IL6ST, DNPEP, APP, SATB1, KIF21A, SYNE1, DYNC2H1, PBX1, ANK3,
PCMTD1, PLXNC1, UBR3, SAMD9L, WNK1, ATOSA, PALLD, BHLHE40, PGAP1, MEF2A, KAT6B, FOS, SETBP1, MACF1, ZEB1, ARID5B, PDE4DIP, SORL1, SMAD3, CAMK1D, TET2, DPYSL2, PIGU, ITPR2, CELF2,
CBLB, LCOR, FCHSD2, FOXP1, ARID4A, ANK2, TCF4, KLF12, AHNAK, NAV2, TRAF3, DLC1, LYST, HERC1, HDAC9, SPTBN1, JMJD1C, IQGAP2, NCOA1, CUX1, PRKCSH, NEDD4L, CELSR1, CHD9, SLC8A1,
PRKCE, PSD3, PHIP, TNIK, RALGAPA1, DIP2C, EGR1, MTUS1, CARMIL1, CHD7, TPM1, STXBP5, SORBS1, FLNB, FANCA, ARRDC3, MLF2, TTC28, CADPS2, ATXN1, PXDN, ARHGAP5, MBNL1, CLASP2, JUN,
COLEC11, EP300, ZFHX3, BRWD1, LUC7L3, KLF6, KIAA1217, NBEAL1, ZNF292, BPTF, LPAR1, DOCK4, GOLGB1, NCOA3, NDRG1, MAST4, ROCK2, TOP2B, KAT2B, VPS13C, DLG1, PKN1, ARHGAP12, PDS5B, INPP4B,
FNDC3A, SMIM29, ERBIN, TRPS1, FOXN3, MAGI1, AHI1, KLHL24, EHBP1, ASH1L, ITGA6, BCLAF1, NCAM1, ARID1B, PRKCA, PDCD4, PTP4A3, ZEB2, PLCB1, FNDC3B, MAP1B, KIF1B, SVIL, PHF3, ROCK1,
EPRS1, NEK1, PCM1, SSBP2, KIDINS220, CHD2, FNBP1L, MYCBP2, WSB1, SPAG9, NAV1, ERC1, PRKACB, HIPK2, HECA, RFX3, MTSS1, SEMA5A, PAM, MLLT3, SASH1, MYOF, CLOCK, SLC4A7, TRIM2,
KLF7, NBEA, RORA, UBR5, ZMYND8, LMO7, PARD3, CHD6, RBMS3, KMT2C, AKAP9, TNS3, TXNIP, MAML2, VPS13B, RERE, PDPK1, ROBO1, MEF2C, TLN2, NFAT5, CDC42BPA, BBX, HOOK3, ARAP2,
BACH2, PPP1R9A, ASCC3, CRIM1, AUTS2, LRIG1, NR3C2, ATRX, TNRC6B, SMG1, WDFY3, FZD9, ZNF638, AKT3, EFR3A, SLTM, HELZ, LIMCH1, DENND4A, SESTD1, ZBTB20, SYNE2, XRN1, CADM1
